Disease: Monogenic Obesity
Species: Homo sapiens
Database: DisGeNET, all sources
UMLS: C4054476
Class: Sign or Symptom

Score 0.1 to 0.3 (1):
MC4R

Score below 0.1, mostly text-mined (10):
LEP LEPR MC3R PCSK1 POMC SFRP5 SIM1 WNT10B ADIPOQ FTO
